Organism: Homo sapiens
Source: Harmonizome dataset DISEASES Text-mining Gene-Disease Association Evidence Scores
Set type: disease
Association: gene-disease associations from automated text-mining of biomedical literature
Measurement: association by text-mining

Genes (59):
- CHKB (choline kinase beta)
- TAC4 (tachykinin precursor 4)
- PDYN (prodynorphin)
- PSENEN (presenilin enhancer, gamma-secretase subunit)
- JAG2 (jagged canonical Notch ligand 2)
- OSGEP (O-sialoglycoprotein endopeptidase)
- LAGE3 (L antigen family member 3)
- OPRM1 (opioid receptor mu 1)
- TARBP2 (TARBP2 subunit of RISC loading complex)
- BRD9 (bromodomain containing 9)
- TP53RK (TP53 regulating kinase)
- YRDC (yrdC N6-threonylcarbamoyltransferase domain containing)
- NPPB (natriuretic peptide B)
- POMC (proopiomelanocortin)
- TAC1 (tachykinin precursor 1)
- STT3A (STT3 oligosaccharyltransferase complex catalytic subunit A)
- DTNA (dystrobrevin alpha)
- CD46 (CD46 molecule)
- CUL2 (cullin 2)
- NBPF1 (NBPF member 1)
- TRPC4 (transient receptor potential cation channel subfamily C member 4)
- OGFR (opioid growth factor receptor)
- XPR1 (xenotropic and polytropic retrovirus receptor 1)
- ZP3 (zona pellucida glycoprotein 3)
- MMD (monocyte to macrophage differentiation associated)
- AMER1 (APC membrane recruitment protein 1)
- AP1M2 (adaptor related protein complex 1 subunit mu 2)
- TACR1 (tachykinin receptor 1)
- DCXR (dicarbonyl and L-xylulose reductase)
- AP2M1 (adaptor related protein complex 2 subunit mu 1)
- FOXD3 (forkhead box D3)
- CSH1 (chorionic somatomammotropin hormone 1)
- CSH2 (chorionic somatomammotropin hormone 2)
- OR6B2 (olfactory receptor family 6 subfamily B member 2)
- GRHL1 (grainyhead like transcription factor 1)
- PLAUR (plasminogen activator, urokinase receptor)
- PSEN2 (presenilin 2)
- PRAME (PRAME nuclear receptor transcriptional regulator)
- CXCL1 (C-X-C motif chemokine ligand 1)
- OR10K1 (olfactory receptor family 10 subfamily K member 1)
- KCNAB2 (potassium voltage-gated channel subfamily A regulatory beta subunit 2)
- LORICRIN (loricrin cornified envelope precursor protein)
- SEBOX (SEBOX homeobox)
- ADCY2 (adenylate cyclase 2)
- CORT (cortistatin)
- FSCN3 (fascin actin-bundling protein 3)
- SUMF2 (sulfatase modifying factor 2)
- ALB (albumin)
- SFTPB (surfactant protein B)
- FSCN2 (fascin actin-bundling protein 2, retinal)
- CXCL2 (C-X-C motif chemokine ligand 2)
- TES (testin LIM domain protein)
- PLA2G1B (phospholipase A2 group IB)
- NR0B1 (nuclear receptor subfamily 0 group B member 1)
- FSCN1 (fascin actin-bundling protein 1)
- NPS (neuropeptide S)
- TRH (thyrotropin releasing hormone)
- TRIM37 (tripartite motif containing 37)
- SCN2A (sodium voltage-gated channel alpha subunit 2)

Set: shipyard eye
